# HDMYZ_HAEMATOPOIETIC_AND_LYMPHOID_TISSUE

Organism: Homo sapiens
Source: Harmonizome dataset CCLE Cell Line Proteomics
Set type: cell line
Association: gene-cell line associations by differential expression of genes across cell lines
Measurement: protein expression by mass spectrometry

Acute Myeloid Leukemia cell line (Cancer Cell Line Encyclopedia)

Genes (337):
ORC4, ZZEF1, GALNT1, SIX5, PKMYT1, NAA20, IFI30, LAPTM4B, AKAP11, SORT1, NT5C3B, VRK3, C6orf47, DDX55, OSBPL6, KAT6A, PIK3C3, CYP20A1, RUSF1, WDSUB1, RPRD1B, SLC25A20, GALNT3, KRT35, SYK,
MTG2, GSK3B, MAX, SUMF2, PLCD1, TMED5, EPHA2, SMC6, PARL, TNPO2, RNGTT, ADNP2, MCUR1, PI4K2A, CBR4, SNX16, ACSS3, VPS28, RAP1GAP, DHX35, ICAM5, EXOC3L4, FAM234A, RCE1, GPATCH8,
ZNF597, PPFIBP1, PKD2, IFT46, PSME2, TMEM131, MYOF, ABAT, RMDN3, URB2, METTL13, SCN11A, MCAM, P4HB, RPS7, TPRN, RBM10, MUS81, STK4, UBAP2L, GMEB1, NUDC, SUMO1, CES1, RFC1,
ATG101, RCHY1, FAM89B, ERICH5, MCU, ETFA, TSC22D1, KHNYN, LAMTOR2, PPCDC, DHX37, LAMA4, PRKCSH, SH3GL1, PITRM1, AGO1, UCHL5, RAB22A, NUP43, NCOR2, ATP13A2, HADHA, TMEM258, MAP3K5, TPM1,
TOR1AIP2, MBTPS2, CCDC85C, KIF3C, SDAD1, JAG1, VARS1, PRODH, FDFT1, RAB27B, PRMT9, HIRIP3, OPA3, COX7A2L, MAPKAP1, RDH11, ZNF462, KHSRP, STX10, NAA15, CXorf38, NAP1L1, TMEM245, FERMT3, SIKE1,
VPS8, DHRS7, PLXNA2, MRPL22, DIS3L, ASPH, FIS1, AAR2, TCTN3, B3GNT3, H1-2, GLRX5, HSD17B12, ITCH, S100A14, STARD10, CSTA, HSP90B1, CSNK1G1, ABCA3, SHOC2, CRNKL1, PRRC2A, ABCC4, GLIPR1,
SRSF5, ZNF346, LYSMD2, CDC26, VRK2, ATPAF1, FASTKD1, AGFG2, HRAS, AQR, SCEL, RPUSD2, H2AC18, VDAC1, PDLIM1, ACAD10, MAN2A2, CACNA2D1, C5orf22, WDFY1, CEP152, AKR1B10, CA12, MTRF1L, PRMT5,
TRAF4, SVIP, CORO7, DDX56, GTF2F1, TMX2, DCPS, AZF1, PTK2B, CRACDL, FKBP4, THOC2, GTF2H3, CDK3, H3-3A, CAST, KIF2A, NLRP2, UTP6, RHOA, TPBG, PRKAG1, RNF185, SNU13, EEF1A1P5,
SNRNP27, CALU, DPYSL2, PLEKHA4, TMEM45B, CACUL1, PI4KA, CLTB, CWC22, ULBP1, PELI2, EMC4, GAP43, HDAC2, KNTC1, RABGAP1, KDF1, TXNL4A, KBTBD2, KXD1, TIPIN, KRT17, NCAPG2, TLE4, PLEKHA5,
INTS4, KRT80, RFX7, MRPL27, COX15, PPP2R5C, SH3BGRL2, PSMA1, UQCR10, E2F4, PPP1R12C, PXN, ERCC6L, NUCKS1, MIF4GD, DYSF, NECTIN4, BHLHE40, ROCK2, RC3H2, COG1, SLC25A17, NARS2, TRMT1L, PDIA3,
AARSD1, MRPS27, PRPF38B, PSMD2, PPP4C, EEF1E1, PBRM1, TCP1, EEA1, VPS33B, ZBTB20, MYO10, STXBP3, CYRIB, SLC12A7, ZCCHC7, SMG1, SULF2, COX6C, RECQL5, SCRN2, CCL14, MEST, OSBP, GALK2,
MSLN, KAT2A, PML, FER, IDI1, ZNF385A, FLRT3, GEMIN2, FCSK, ATAD1, NUTF2, RCC1, ESCO2, DBN1, MBTPS1, BGN, RANGAP1, GRB10, CNOT9, NRDC, MRPS10, RPL34, EHHADH, RAPGEF2, ACTB,
SEC11A, RAB6A, EPHX4, HSPH1, NCAPD3, ABCD3, RBM22, CA13, ALYREF, CYTH2, FARS2, GLRX3, CDK5RAP2, PGAM1, CHAMP1, HOOK1, ST13, PNO1, SYNPO, EIF2B1, EMG1, ZFHX3, STING1, KPNA1, POLR2I,
COL3A1, USP33, SLC25A15, RTN3, MAGED2, DIP2A, EEFSEC, SLC7A5, THEM6, HSPB8, GPC4, TSEN15

Link: https://depmap.org/portal/cell_line/HDMYZ_HAEMATOPOIETIC_AND_LYMPHOID_TISSUE
